Disease: childhood encephalopathy due to thiamine pyrophosphokinase deficiency
Species: Homo sapiens
Database: GenCC gene-disease validity submissions
Identifier: MONDO:0013761

Genes (1):
- TPK1 (thiamin pyrophosphokinase 1): strong (autosomal recessive, Genomics England PanelApp); strong (autosomal recessive, Labcorp Genetics (formerly Invitae)) PMID:1352500 PMID:22152682; supportive (autosomal recessive, Orphanet) PMID:22152682; strong (autosomal recessive, PanelApp Australia) PMID:22152682 PMID:33086386
